Organism: Homo sapiens
Source: miEAA, NPInter mature

microRNAs (1):
- hsa-miR-106a-3p

microRNA set: RP11-73K9.2
